18689800-TableS6
Homo sapiens, Harmonizome dataset GeneSigDB Published Gene Signatures

Study: PMID:18689800
Link: http://genesigdb.org/genesigdb/signaturedetail.jsp?signatureId=18689800-TableS6
Set type: PubMedID
Association: gene-PubMedID associations by PubMedID of publication reporting gene signature
Measurement: association by data aggregation

Genes (111):
- AFF1 (ALF transcription elongation factor 1)
- ARNT2 (aryl hydrocarbon receptor nuclear translocator 2)
- ATF3 (activating transcription factor 3)
- ATF4 (activating transcription factor 4)
- ATF7 (activating transcription factor 7)
- ATRX (ATRX chromatin remodeler)
- BRD8 (bromodomain containing 8)
- BTAF1 (B-TFIID TATA-box binding protein associated factor 1)
- BTG2 (BTG anti-proliferation factor 2)
- CEBPB (CCAAT enhancer binding protein beta)
- CNOT7 (CCR4-NOT transcription complex subunit 7)
- CREB1 (cAMP responsive element binding protein 1)
- CREM (cAMP responsive element modulator)
- DRAP1 (DR1 associated protein 1)
- E2F1 (E2F transcription factor 1)
- E2F3 (E2F transcription factor 3)
- E2F4 (E2F transcription factor 4)
- E2F5 (E2F transcription factor 5)
- EGR1 (early growth response 1)
- ELF2 (E74 like ETS transcription factor 2)
- ELK1 (ETS transcription factor ELK1)
- ELK3 (ETS transcription factor ELK3)
- EP300 (EP300 lysine acetyltransferase)
- ERF (ETS2 repressor factor)
- ETS1 (ETS proto-oncogene 1, transcription factor)
- ETS2 (ETS proto-oncogene 2, transcription factor)
- ETV1 (ETS variant transcription factor 1)
- ETV6 (ETS variant transcription factor 6)
- FOXD3 (forkhead box D3)
- FOXK2 (forkhead box K2)
- FOXM1 (forkhead box M1)
- FOXP1 (forkhead box P1)
- FOXP4 (forkhead box P4)
- FUBP1 (far upstream element binding protein 1)
- GABPA (GA binding protein transcription factor subunit alpha)
- GLI2 (GLI family zinc finger 2)
- GLI3 (GLI family zinc finger 3)
- GTF2I (general transcription factor IIi)
- HCFC1 (host cell factor C1)
- HDAC1 (histone deacetylase 1)
- HDAC2 (histone deacetylase 2)
- HES6 (hes family bHLH transcription factor 6)
- HIRA (histone cell cycle regulator)
- HSF1 (heat shock transcription factor 1)
- JUNB (JunB proto-oncogene, AP-1 transcription factor subunit)
- JUND (JunD proto-oncogene, AP-1 transcription factor subunit)
- KLF7 (KLF transcription factor 7)
- LMO4 (LIM domain only 4)
- MBD1 (methyl-CpG binding domain protein 1)
- MEF2A (myocyte enhancer factor 2A)
- MEF2B (myocyte enhancer factor 2B)
- MEF2D (myocyte enhancer factor 2D)
- MEIS2 (Meis homeobox 2)
- MNT (MAX network transcriptional repressor)
- MSX1 (msh homeobox 1)
- MSX2 (msh homeobox 2)
- MTA1 (metastasis associated 1)
- MTF1 (metal regulatory transcription factor 1)
- MYCN (MYCN proto-oncogene, bHLH transcription factor)
- NFAT5 (nuclear factor of activated T cells 5)
- NFKB2 (nuclear factor kappa B subunit 2)
- NFX1 (nuclear transcription factor, X-box binding 1)
- NFYA (nuclear transcription factor Y subunit alpha)
- NFYC (nuclear transcription factor Y subunit gamma)
- NR1D2 (nuclear receptor subfamily 1 group D member 2)
- NR1H2 (nuclear receptor subfamily 1 group H member 2)
- NR6A1 (nuclear receptor subfamily 6 group A member 1)
- PA2G4 (proliferation-associated 2G4)
- PAX3 (paired box 3)
- PAX6 (paired box 6)
- PBX1 (PBX homeobox 1)
- PCGF2 (polycomb group ring finger 2)
- PHF5A (PHD finger protein 5A)
- PITX2 (paired like homeodomain 2)
- PML (PML nuclear body scaffold)
- PRDM2 (PR/SET domain 2)
- PTTG1 (PTTG1 regulator of sister chromatid separation, securin)
- RARA (retinoic acid receptor alpha)
- RXRA (retinoid X receptor alpha)
- RXRB (retinoid X receptor beta)
- SALL1 (spalt like transcription factor 1)
- SALL2 (spalt like transcription factor 2)
- SATB1 (SATB homeobox 1)
- SIX5 (SIX homeobox 5)
- SMAD1 (SMAD family member 1)
- SMAD3 (SMAD family member 3)
- SMAD4 (SMAD family member 4)
- SMAD5 (SMAD family member 5)
- SOX2 (SRY-box transcription factor 2)
- SOX21 (SRY-box transcription factor 21)
- SRF (serum response factor)
- STAT1 (signal transducer and activator of transcription 1)
- STAT2 (signal transducer and activator of transcription 2)
- STAT3 (signal transducer and activator of transcription 3)
- STAT6 (signal transducer and activator of transcription 6)
- TAF11 (TATA-box binding protein associated factor 11)
- TAF6L (TATA-box binding protein associated factor 6 like)
- TAF7 (TATA-box binding protein associated factor 7)
- TBX3 (T-box transcription factor 3)
- TCEA1 (transcription elongation factor A1)
- TCEA2 (transcription elongation factor A2)
- TCF19 (transcription factor 19)
- TCFL5 (transcription factor like 5)
- TEAD1 (TEA domain transcription factor 1)
- TEAD2 (TEA domain transcription factor 2)
- TEAD3 (TEA domain transcription factor 3)
- TEAD4 (TEA domain transcription factor 4)
- TGIF2 (TGFB induced factor homeobox 2)
- VDR (vitamin D receptor)
- XBP1 (X-box binding protein 1)
- ZNF24 (zinc finger protein 24)
